# SK-OV-3

Organism: Homo sapiens
Source: Enrichr library DepMap WG CRISPR Screens Broad CellLines 2019
Set type: genes whose CRISPR knockout reduces the fitness of a cancer cell line
Resource: https://depmap.org/

Genes (242):
AAAS, ABCB10, ABT1, ACTR3, ADAT3, AHCYL1, ANKS6, APC, ARF1, ARHGAP23, ARHGEF7, ARMC6, ATP1B3, ATXN7L3, BAZ1B, BCCIP, BET1, BIRC2, BPTF, BRAT1, BRD2, BRIP1, C10orf95, C17orf58, CA5A,
CAPS, CBLN1, CCDC106, CCDC107, CCDC12, CCDC137, CCDC144A, CCDC144NL, CCDC78, CCZ1B, CD2BP2, CENPF, CENPP, CEP55, CFAP97D1, CHTF18, COG6, COIL, COL17A1, COPS9, CPAMD8, CRAMP1, CSH2, CTAGE9, CTDNEP1,
CTU1, CWC25, DDX19B, DDX39B, DIDO1, DNAJA1, DPH1, DPH2, DPPA2, DROSHA, DYNC1LI2, EAF1, EGLN1, EGLN2, ELMO2, EML2-AS1, ERBB2, ESCO2, EXOC2, FAAP100, FAM219A, FANCF, FLII, FRG1, FSAF1,
FZR1, GCSH, GGNBP2, GLRX3, GNAQ, GOLGA8N, GPAT2, GPR61, GPX2, GSDMB, GTF2H2, GTF2IRD2, HAX1, HCRTR1, HEATR3, HNF1B, HNRNPA0, HNRNPA2B1, HNRNPCL1, HSD11B1L, ICMT, IPO5, IQCC, KHDC4, KIF18B,
KIF20A, KMT2D, KRT16, KRT17, LAMTOR1, LIMS1, LIN52, LINC02875, MAFG, MED31, METTL23, MEX3A, MICOS13, MINDY2, MRM2, MTRNR2L1, MXRA7, MZF1, NAGLU, NCDN, NCOA4, NFKB2, NIPBL, NISCH, NSUN4,
NUFIP1, OGFR, OR2A1, OR2S2, OR3A3, OSBP, OVCA2, PABIR1, PARN, PAX8, PDK2, PEF1, PEX1, PFDN4, PGBDF, PI4KB, PIGO, PIGV, PIGW, PIK3CA, PLEKHN1, PNISR, POLQ, PRPF39, PRR22,
PSD4, PTMA, PUM1, RAB10, RABGEF1, RAC3, RASA4, RBIS, RBM18, RBM33, RDM1, REXO2, RFFL, RFK, RHEB, RHOA, RNF31, RPS10, RRAGA, RSAD1, RSPH10B2, SAP130, SEPTIN14, SEPTIN9, SIVA1,
SLC35E2A, SLC3A2, SLX9, SMARCA5, SMARCC2, SMG8, SP1, SP2, SPAG5, SPDYE1, SPEF1, SRD5A3, SREK1, SSB, STARD3, STK11, STRA13, STT3B, SUPT20H, TADA1, TAF12, TAF1A, TAF5L, TAF6L, TAX1BP1,
TBC1D28, TBC1D29P, TEKT2, TEPSIN, TESK1, TIGD1, TMEM127, TMEM240, TRAF2, TRIM49C, TRMT6, TRNAU1AP, TVP23C, TYW1B, UBE2C, UBE2O, UBE2S, UBE2Z, UBIAD1, UPF3A, UQCC1, USE1, USH1G, USP19, USP6,
VPS72, WASHC3, WDR59, WDR83, WDR83OS, WDTC1, XPOT, XYLT2, YWHAZ, ZBTB45, ZNF133, ZNF335, ZNF511, ZNF658, ZNHIT1, ZPBP2, ZSWIM7
